calcium ion-regulated exocytosis of neurotransmitter
Rattus norvegicus, Gene Ontology annotations

The release of a neurotransmitter into the synaptic cleft by exocytosis of synaptic vesicles, where the release step is dependent on a rise in cytosolic calcium ion levels.

Identifier: GO:0048791
Parent terms: is a synaptic vesicle exocytosis; is a calcium-ion regulated exocytosis
Child terms with annotated genes: fast, calcium ion-dependent exocytosis of neurotransmitter (1); presynaptic dense core vesicle exocytosis (7)
Aspect: biological process
Evidence codes: IDA direct assay; IEA electronic annotation; ISO sequence orthology; ISS sequence or structural similarity

Genes annotated directly (8):
- Stx1b (syntaxin 1B): involved in, ISO
- Doc2b (double C2 domain beta): involved in, IDA PMID:20150444; ISO
- Cacna1a (calcium voltage-gated channel subunit alpha1 A): acts upstream of or within, ISO
- Syt1 (synaptotagmin 1): acts upstream of or within, ISO
- Snap25 (synaptosome associated protein 25): involved in, IDA PMID:14980208; IEA
- Rims1 (regulating synaptic membrane exocytosis 1): acts upstream of or within, ISO
- Rims2 (regulating synaptic membrane exocytosis 2): acts upstream of or within, ISO | involved in, ISS
- Syt7 (synaptotagmin 7): involved in, ISS; ISO

Further genes annotated to more specific terms (5):
Cadps, Stxbp1, Stxbp2, Stxbp3, Syt10
